# PMC5009769 F1

Organism: Homo sapiens
Source: Enrichr library PFOCR Pathways 2023
Set type: genes read from a pathway figure of a published paper
Resource: https://pfocr.wikipathways.org/

Genes (9):
APC, AXIN2, CCND1, CD44, DKK1, GSK3B, LRP5, LRP6, WIF1

Study: PMC5009769
